PPP1R7
Homo sapiens, miEAA, NPInter mature

microRNAs (19):
hsa-miR-3118, hsa-miR-1267, hsa-miR-132-3p, hsa-miR-33b-3p, hsa-miR-758-3p, hsa-miR-519e-3p, hsa-miR-22-3p, hsa-miR-629-3p, hsa-miR-134-5p, hsa-miR-552-3p, hsa-miR-3164, hsa-miR-515-3p, hsa-miR-1285-3p, hsa-miR-548d-3p, hsa-miR-151a-3p, hsa-miR-4277, hsa-miR-943, hsa-miR-612, hsa-miR-454-3p
